Set: GOBP_REGULATION_OF_ANGIOTENSIN_LEVELS_IN_BLOOD
Species: Mus musculus
Database: MSigDB 2026.2.Mm, GO biological process
Description: regulation of angiotensin levels in blood
Exact source: GO:0002002

Members (15):
Ace Ace2 Ace3 Anpep Atp6ap2 Cpa3 Enpep Kcnn4 Lvrn Mcpt4 Mme Ndst2 Prcp Prep Ren1
